Organism: Homo sapiens
Source: miEAA, miRBase Chromosomes mature

microRNAs (57):
hsa-miR-4705, hsa-miR-5007-3p, hsa-miR-1267, hsa-miR-320d, hsa-miR-548x-3p, hsa-miR-19a-3p, hsa-miR-4704-5p, hsa-miR-20a-3p, hsa-miR-548ar-3p, hsa-miR-3168, hsa-miR-2681-5p, hsa-miR-2276-5p, hsa-miR-92a-1-5p, hsa-miR-2681-3p, hsa-miR-5006-5p, hsa-miR-92a-3p, hsa-miR-18a-5p, hsa-miR-548as-3p, hsa-miR-622, hsa-miR-17-5p, hsa-miR-8075, hsa-miR-548ar-5p, hsa-miR-19a-5p, hsa-miR-3613-3p, hsa-miR-623,
hsa-miR-4500, hsa-miR-19b-1-5p, hsa-miR-4704-3p, hsa-miR-16-5p, hsa-miR-4501, hsa-miR-15a-5p, hsa-miR-5693, hsa-miR-4502, hsa-miR-759, hsa-miR-19b-3p, hsa-miR-3613-5p, hsa-miR-8073, hsa-miR-16-1-3p, hsa-miR-15a-3p, hsa-miR-4305, hsa-miR-2276-3p, hsa-miR-5006-3p, hsa-miR-20a-5p, hsa-miR-1297, hsa-miR-548as-5p, hsa-miR-3170, hsa-miR-17-3p, hsa-miR-4703-5p, hsa-miR-4306, hsa-miR-8079,
hsa-miR-3169, hsa-miR-4499, hsa-miR-3665, hsa-miR-18a-3p, hsa-miR-5007-5p, hsa-miR-4703-3p, hsa-miR-621

microRNA set: Chromosome 13
